Kinase: KSR1 (kinase suppressor of ras 1)
Organism: Homo sapiens
Source: KEA3, BioGRID 2021 library
Content: binding partners from BioGRID

Interacting proteins (112):
- CRTC3 (CREB regulated transcription coactivator 3)
- DENND4C (DENN domain containing 4C)
- UBE2L3 (ubiquitin conjugating enzyme E2 L3)
- CRTC2 (CREB regulated transcription coactivator 2)
- PLEKHA7 (pleckstrin homology domain containing A7)
- EIF4E2 (eukaryotic translation initiation factor 4E family member 2)
- SH3RF3 (SH3 domain containing ring finger 3)
- MAGI1 (membrane associated guanylate kinase, WW and PDZ domain containing 1)
- NF2 (NF2, moesin-ezrin-radixin like (MERLIN) tumor suppressor)
- LRFN1 (leucine rich repeat and fibronectin type III domain containing 1)
- NAV1 (neuron navigator 1)
- EDC3 (enhancer of mRNA decapping 3)
- TANC2 (tetratricopeptide repeat, ankyrin repeat and coiled-coil containing 2)
- MAST3 (microtubule associated serine/threonine kinase 3)
- CAMK1G (calcium/calmodulin dependent protein kinase IG)
- CSNK1A1 (casein kinase 1 alpha 1)
- AFDN (afadin, adherens junction formation factor)
- BRAP (BRCA1 associated protein)
- DCAF1 (DDB1 and CUL4 associated factor 1)
- GIGYF1 (GRB10 interacting GYF protein 1)
- DMPK (DM1 protein kinase)
- ANKRD34A (ankyrin repeat domain 34A)
- CDC25C (cell division cycle 25C)
- BRAF (B-Raf proto-oncogene, serine/threonine kinase)
- DENND4A (DENN domain containing 4A)
- YWHAE (tyrosine 3-monooxygenase/tryptophan 5-monooxygenase activation protein epsilon)
- MTFR1L (mitochondrial fission regulator 1 like)
- XPO1 (exportin 1)
- FAM110A (family with sequence similarity 110 member A)
- KIF1C (kinesin family member 1C)
- PANK2 (pantothenate kinase 2)
- LSP1 (lymphocyte specific protein 1)
- MICALL1 (MICAL like 1)
- TIAM1 (TIAM Rac1 associated GEF 1)
- PTPN14 (protein tyrosine phosphatase non-receptor type 14)
- PRMT2 (protein arginine methyltransferase 2)
- GIGYF2 (GRB10 interacting GYF protein 2)
- PLEKHA5 (pleckstrin homology domain containing A5)
- HDAC5 (histone deacetylase 5)
- MAPKAP1 (MAPK associated protein 1)
- INPP5E (inositol polyphosphate-5-phosphatase E)
- GAB2 (GRB2 associated binding protein 2)
- AGAP1 (ArfGAP with GTPase domain, ankyrin repeat and PH domain 1)
- PPM1H (protein phosphatase, Mg2+/Mn2+ dependent 1H)
- CDK12 (cyclin dependent kinase 12)
- MAP3K21 (mitogen-activated protein kinase kinase kinase 21)
- TAF1 (TATA-box binding protein associated factor 1)
- HDAC7 (histone deacetylase 7)
- RPTOR (regulatory associated protein of MTOR complex 1)
- CDK16 (cyclin dependent kinase 16)
- SRSF12 (serine and arginine rich splicing factor 12)
- SIPA1L1 (signal induced proliferation associated 1 like 1)
- CHEK1 (checkpoint kinase 1)
- EGFR (epidermal growth factor receptor)
- SH3PXD2A (SH3 and PX domains 2A)
- TBC1D25 (TBC1 domain family member 25)
- KCTD3 (potassium channel tetramerization domain containing 3)
- YWHAB (tyrosine 3-monooxygenase/tryptophan 5-monooxygenase activation protein beta)
- HSP90AA1 (heat shock protein 90 alpha family class A member 1)
- DACT3 (dishevelled binding antagonist of beta catenin 3)
- RAB11FIP2 (RAB11 family interacting protein 2)
- SH3BP4 (SH3 domain binding protein 4)
- CGN (cingulin)
- DEPDC1B (DEP domain containing 1B)
- LPIN3 (lipin 3)
- RALGPS2 (Ral GEF with PH domain and SH3 binding motif 2)
- EBNA1BP2 (EBNA1 binding protein 2)
- HDAC4 (histone deacetylase 4)
- MELK (maternal embryonic leucine zipper kinase)
- OSBPL6 (oxysterol binding protein like 6)
- STARD13 (StAR related lipid transfer domain containing 13)
- SYDE1 (synapse defective Rho GTPase activating protein 1)
- PJA2 (praja ring finger ubiquitin ligase 2)
- TESK2 (testis associated actin remodelling kinase 2)
- GHSR (growth hormone secretagogue receptor)
- USP21 (ubiquitin specific peptidase 21)
- TBC1D1 (TBC1 domain family member 1)
- FAM110B (family with sequence similarity 110 member B)
- KIF13B (kinesin family member 13B)
- LARP1 (La ribonucleoprotein 1, translational regulator)
- CBY1 (chibby 1, beta catenin antagonist)
- FAM53C (family with sequence similarity 53 member C)
- NADK (NAD kinase)
- RIPK4 (receptor interacting serine/threonine kinase 4)
- ZBTB21 (zinc finger and BTB domain containing 21)
- AGPAT1 (1-acylglycerol-3-phosphate O-acyltransferase 1)
- CWC25 (CWC25 spliceosome associated protein)
- RTKN (rhotekin)
- DCLK1 (doublecortin like kinase 1)
- PTPN13 (protein tyrosine phosphatase non-receptor type 13)
- BAIAP2 (BAR/IMD domain containing adaptor protein 2)
- PHLDB2 (pleckstrin homology like domain family B member 2)
- KIF1B (kinesin family member 1B)
- SKAP1 (src kinase associated phosphoprotein 1)
- KSR1 (kinase suppressor of ras 1)
- REEP3 (receptor accessory protein 3)
- LIMA1 (LIM domain and actin binding 1)
- RAF1 (Raf-1 proto-oncogene, serine/threonine kinase)
- CAMSAP2 (calmodulin regulated spectrin associated protein family member 2)
- MARK3 (microtubule affinity regulating kinase 3)
- RASAL2 (RAS protein activator like 2)
- MAP2K1 (mitogen-activated protein kinase kinase 1)
- MAP2K2 (mitogen-activated protein kinase kinase 2)
- CDC25B (cell division cycle 25B)
- ZNF638 (zinc finger protein 638)
- NF1 (neurofibromin 1)
- BRD1 (bromodomain containing 1)
- DENND1A (DENN domain containing 1A)
- VIRMA (vir like m6A methyltransferase associated)
- FGD6 (FYVE, RhoGEF and PH domain containing 6)
- SRGAP2 (SLIT-ROBO Rho GTPase activating protein 2)
- SDF4 (stromal cell derived factor 4)
